# beta-adrenergic

Organism: Homo sapiens
Source: Harmonizome dataset Phosphosite Textmining Biological Term Annotations
Set type: biological term
Association: protein-biological term associations by occurrence of biological term in abstracts of publications describing phosphosite on protein
Measurement: association by text-mining

Genes (61):
- PLIN1 (perilipin 1)
- PRKAA1 (protein kinase AMP-activated catalytic subunit alpha 1)
- HSPB6 (heat shock protein family B (small) member 6)
- CREB1 (cAMP responsive element binding protein 1)
- MYBPC3 (myosin binding protein C3)
- PLN (phospholamban)
- TNNI3 (troponin I3, cardiac type)
- HDAC4 (histone deacetylase 4)
- SIK3 (SIK family kinase 3)
- VASP (vasodilator stimulated phosphoprotein)
- SIK1 (salt inducible kinase 1)
- SET (SET nuclear proto-oncogene)
- LIPE (lipase E, hormone sensitive type)
- GSK3B (glycogen synthase kinase 3 beta)
- GRK5 (G protein-coupled receptor kinase 5)
- ARRB1 (arrestin beta 1)
- SIK2 (salt inducible kinase 2)
- PEBP1 (phosphatidylethanolamine binding protein 1)
- CFL1 (cofilin 1)
- ALOX5 (arachidonate 5-lipoxygenase)
- GRIA1 (glutamate ionotropic receptor AMPA type subunit 1)
- PLCB3 (phospholipase C beta 3)
- GSK3A (glycogen synthase kinase 3 alpha)
- BAD (BCL2 associated agonist of cell death)
- DSTN (destrin, actin depolymerizing factor)
- RYR2 (ryanodine receptor 2)
- GABBR2 (gamma-aminobutyric acid type B receptor subunit 2)
- CAMK2A (calcium/calmodulin dependent protein kinase II alpha)
- SIRT1 (sirtuin 1)
- ADRA2A (adrenoceptor alpha 2A)
- NOS3 (nitric oxide synthase 3)
- RPS6KA5 (ribosomal protein S6 kinase A5)
- RYR1 (ryanodine receptor 1)
- MAPK1 (mitogen-activated protein kinase 1)
- SLN (sarcolipin)
- GRK2 (G protein-coupled receptor kinase 2)
- MAPK14 (mitogen-activated protein kinase 14)
- TPM1 (tropomyosin 1)
- PRKAR2A (protein kinase cAMP-dependent type II regulatory subunit alpha)
- KCNH2 (potassium voltage-gated channel subfamily H member 2)
- KCNQ1 (potassium voltage-gated channel subfamily Q member 1)
- ATF2 (activating transcription factor 2)
- SRC (SRC proto-oncogene, non-receptor tyrosine kinase)
- PIK3CG (phosphatidylinositol-4,5-bisphosphate 3-kinase catalytic subunit gamma)
- FRAT1 (FRAT regulator of Wnt signaling pathway 1)
- PTH1R (parathyroid hormone 1 receptor)
- CACNA1C (calcium voltage-gated channel subunit alpha1 C)
- EIF2B5 (eukaryotic translation initiation factor 2B subunit epsilon)
- CACNB2 (calcium voltage-gated channel auxiliary subunit beta 2)
- MAPK3 (mitogen-activated protein kinase 3)
- PRKACA (protein kinase cAMP-activated catalytic subunit alpha)
- IGFBP3 (insulin like growth factor binding protein 3)
- PRKAR1A (protein kinase cAMP-dependent type I regulatory subunit alpha)
- ACACA (acetyl-CoA carboxylase alpha)
- HDAC5 (histone deacetylase 5)
- AKAP9 (A-kinase anchoring protein 9)
- MAPKAPK2 (MAPK activated protein kinase 2)
- ADRB2 (adrenoceptor beta 2)
- PRKAB1 (protein kinase AMP-activated non-catalytic subunit beta 1)
- AKT1 (AKT serine/threonine kinase 1)
- PTK2 (protein tyrosine kinase 2)
